Disease: subacute sclerosing panencephalitis
Species: Rattus norvegicus
Database: Alliance of Genome Resources disease annotations
Description: A viral encephalitis that has material basis in persistent central nervous system infection of the wild-type measles virus (Morbillivirus hominis) characterized by onset of personality or behavioral changes and intellectual deterioriation years after initial infection, followed by progressive decline in motor function, akinetic mutism or coma, and death. Higher incidence or shorter latency periods may be observed in those initially infected under the age of 2 or in cases of intrafamilial transmission.
Identifier: DOID:8970
Synonyms: Dawson's encephalitis; Dawson's inclusion body encephalitis; inclusion body encephalitis, measles; SSPE; subacute sclerosing leukoencephalitis; subacute sclerosing leukoencephalopathy
Parent terms: is a viral encephalitis; is a measles; is a Slow Virus Diseases
Child terms with annotated genes: Nasu-Hakola disease (1)
Evidence codes: IEA electronic annotation

Associated genes (2):
- Ace (angiotensin I converting enzyme): implicated via orthology, IEA based on ACE (Hsa)
- Ifnl1 (interferon, lambda 1): marker via orthology, IEA based on IFNL1 (Hsa)

Further genes annotated to more specific terms (1):
- Tyrobp (transmembrane immune signaling adaptor Tyrobp)
